autosomal dominant intellectual developmental disorder 68
Xenopus tropicalis, Alliance of Genome Resources disease annotations

An autosomal dominant intellectual developmental disorder characterized by developmental delay/intellectual disability, primary autosomal recessive microcephaly, poor growth, feeding difficulties, and dysmorphic features that has material basis in heterozygous mutation in the KMT2B gene on chromosome 19q13.

Identifier: DOID:0061041
Synonyms: autosomal dominant mental retardation 68; MRD68
Parent terms: is a autosomal dominant intellectual developmental disorder
Evidence codes: IEA electronic annotation

Associated genes (1):
- kmt2b (lysine methyltransferase 2B): implicated via orthology, IEA based on KMT2B (Hsa)
